Organism: Mus musculus
Source: Alliance of Genome Resources curated wild-type expression (part 9 of 9)
Aspect: anatomical structure
Further genes annotated only to more specific terms: 3176

Genes expressed here, continued:
- Taf10: (TS19, RNA in situ) PMID:20059953; (TS17, RNA in situ) PMID:20059953
- Taf15: (TS21, RNA in situ) PMID:16033648; (TS27, RNA in situ) PMID:16033648
- Taf1d (TATA-box binding protein associated factor, RNA polymerase I, D): (TS22, RNA in situ) PMID:14681479
- Taf3: (TS22, RNA in situ) PMID:14681479
- Tagln3: (TS23, RNA in situ) PMID:16602821; (TS19, RNA in situ) PMID:16602821
- Tal1: (TS17, RNA in situ) PMID:15618518; (TS20, immunohistochemistry) PMID:8118024; 4 more
- Taldo1: (TS22, RNA in situ) PMID:14681479
- Tarbp2: (TS21, knock-in reporter) PMID:29467169
- Tardbp: (TS27, RNA in situ) PMID:16033648; (TS17, knock-in reporter) PMID:20040602; 1 more
- Tars3: (TS22, RNA in situ) PMID:14681479
- Tbata: (TS23, RNA in situ) PMID:16602821; (TS19, RNA in situ) PMID:16602821
- Tbc1d17: (TS19, RNA in situ) PMID:16602821; (TS23, RNA in situ) PMID:16602821
- Tbk1: (TS22, RNA in situ) PMID:14681479
- Tbpl1: (TS21, RNA in situ) PMID:15618518
- Tbr1: (TS22, RNA in situ) PMID:14681479
- Tbx10: (TS23, RNA in situ) PMID:12915323; (TS19, RNA in situ) PMID:12915323; 4 more
- Tbx2: (TS19, RNA in situ) PMID:18534921; (TS21, RNA in situ) PMID:15618518; 1 more
- Tbx20 (T-box 20): (TS19, RNA in situ) PMID:18358469; (TS19, RNA in situ) PMID:11118890; 1 more
- Tbx21: (TS27, RNA in situ) PMID:15618518
- Tbx3: (TS19, RNA in situ) PMID:16602821; (TS19, RNA in situ) PMID:18534921; 2 more
- Tbx4: (TS21, RNA in situ) PMID:15618518; (TS27, RNA in situ) PMID:15618518
- Tcea1: (TS27, RNA in situ) PMID:15618518
- Tceanc2: (TS23, RNA in situ) PMID:16602821; (TS19, RNA in situ) PMID:16602821
- Tcf12: (TS27, RNA in situ) PMID:15618518; (TS17, RNA in situ) PMID:10548422; 2 more
- Tcf20: (TS21, RNA in situ) PMID:15618518
- Tcf3: (TS19, RNA in situ) PMID:28958789; (TS21, RNA in situ) PMID:15618518; 1 more
- Tcf4: (TS22, RNA in situ) PMID:14681479; (TS21, RNA in situ) PMID:15618518; 1 more
- Tcf7: (TS22, RNA in situ) PMID:14681479; (TS27, RNA in situ) PMID:15618518
- Tcf7l1: (TS17, RNA in situ) PMID:15618518; (TS27, RNA in situ) PMID:15618518; 3 more
- Tcf7l2: (TS21, RNA in situ) PMID:15618518; (TS27, RNA in situ) PMID:15618518; 1 more
- Tctn2: (TS19, RNA in situ) PMID:16602821; (TS23, RNA in situ) PMID:16602821
- Tdrd12: (TS27, RNA in situ) PMID:16033648; (TS21, RNA in situ) PMID:16033648
- Tdrd7: (TS27, RNA in situ) PMID:16033648; (TS21, RNA in situ) PMID:16033648
- Tdrkh: (TS27, RNA in situ) PMID:16033648; (TS21, RNA in situ) PMID:16033648
- Tead1 (TEA domain family member 1): (TS21, RNA in situ) PMID:15618518; (TS21, RNA in situ) PMID:39557142
- Tead2: (TS21, RNA in situ) PMID:39557142; (TS21, RNA in situ) PMID:15618518; 1 more
- Tead3 (TEA domain family member 3): (TS21, RNA in situ) PMID:15618518; (TS21, RNA in situ) PMID:39557142
- Tec: (TS19, RNA in situ) PMID:16602821; (TS23, RNA in situ) PMID:16602821
- Tecr: (TS22, RNA in situ) PMID:14681479
- Tek: (TS19, RNA in situ) PMID:16602821; (TS23, RNA in situ) PMID:16602821
- Tenm1 (teneurin transmembrane protein 1): (TS22, RNA in situ) PMID:14681479; (TS23, RNA in situ) PMID:12915301
- Tenm2 (teneurin transmembrane protein 2): (TS22, RNA in situ) PMID:14681479; (TS23, RNA in situ) PMID:12915301
- Tenm3: (TS22, RNA in situ) PMID:14681479
- Tenm4: (TS17, RNA in situ) PMID:12915301; (TS20, RNA in situ) PMID:12915301
- Tes: (TS17, RNA in situ) PMID:14516664
- Tesk2: (TS22, RNA in situ) PMID:14681479
- Tfap2a (transcription factor AP-2, alpha): (TS20, RNA in situ) PMID:7750631; (TS21, RNA in situ) PMID:15618518; 9 more
- Tfap2b (transcription factor AP-2 beta): (TS19, RNA in situ) PMID:16602821; (TS23, RNA in situ) PMID:7555706; 6 more
- Tfap2d: (TS17, RNA in situ) PMID:15618518
- Tfap2e: (TS17, RNA in situ) PMID:15305293; (TS17, RNA in situ) PMID:14572467; 1 more
- Tfap4: (TS21, RNA in situ) PMID:15618518
- Tfdp1: (TS21, RNA in situ) PMID:15618518; (TS27, RNA in situ) PMID:15618518
- Tfeb: (TS21, RNA in situ) PMID:15618518; (TS27, RNA in situ) PMID:15618518
- Tfip11: (TS21, RNA in situ) PMID:16033648
- Tfpi (tissue factor pathway inhibitor): (TS23, RNA in situ) PMID:16602821; (TS19, RNA in situ) PMID:16602821
- Tgfb1i1: (TS21, RNA in situ) PMID:15618518
- Tgfb2 (transforming growth factor, beta 2): (TS23, RNA in situ) PMID:16602821; (TS19, RNA in situ) PMID:16602821
- Tgfbi: (TS23, RNA in situ) PMID:16602821; (TS19, RNA in situ) PMID:16602821
- Tgfbr1: (TS22, RNA in situ) PMID:14681479
- Tgfbr2: (TS22, RNA in situ) PMID:8119124; (TS22, RNA in situ) PMID:8541216
- Tgif1: (TS20, RNA in situ) PMID:8901052; (TS24, RNA in situ) PMID:8901052; 1 more
- Tgif2: (TS23, RNA in situ) PMID:15749073; (TS21, RNA in situ) PMID:15618518; 3 more
- Tgm2: (TS21, RT-PCR) PMID:15857675
- Tgm3: (TS22, RNA in situ) PMID:14681479
- Tgs1 (trimethylguanosine synthase 1): (TS21, RNA in situ) PMID:16033648; (TS27, RNA in situ) PMID:16033648
- Th: (TS23, RNA in situ) PMID:16602821; (TS19, RNA in situ) PMID:16602821; 5 more
- Thap6: (TS23, RNA in situ) PMID:16602821; (TS19, RNA in situ) PMID:16602821
- Thbs3: (TS18, RNA in situ) PMID:15618518; (TS17, RNA in situ) PMID:15618518
- Thnsl1: (TS19, RNA in situ) PMID:16602821; (TS23, RNA in situ) PMID:16602821
- Thoc2l: (TS19, RNA in situ) PMID:16602821; (TS23, RNA in situ) PMID:16602821
- Thra: (TS21, RNA in situ) PMID:15618518; (TS22, RNA in situ) PMID:14681479; 2 more
- Thrsp: (TS23, RNA in situ) PMID:16602821; (TS19, RNA in situ) PMID:16602821
- Thsd7a: (TS23, RNA in situ) PMID:16602821; (TS19, RNA in situ) PMID:16602821
- Thumpd3: (TS21, RNA in situ) PMID:16033648; (TS27, RNA in situ) PMID:16033648
- Tia1: (TS21, RNA in situ) PMID:16033648; (TS27, RNA in situ) PMID:16033648
- Tial1: (TS21, RNA in situ) PMID:16033648; (TS27, RNA in situ) PMID:16033648
- Tiam2: (TS22, RNA in situ) PMID:10364228
- Tk1: (TS22, RNA in situ) PMID:14681479
- Tkt: (TS22, RNA in situ) PMID:14681479
- Tle1: (TS22, RNA in situ) PMID:14681479
- Tle2: (TS22, RNA in situ) PMID:14681479
- Tle3: (TS20, RNA in situ) PMID:8989517; (TS22, RNA in situ) PMID:14681479
- Tle4: (TS19, RNA in situ) PMID:8892234
- Tle5: (TS22, RNA in situ) PMID:14681479; (TS19, RNA in situ) PMID:20059953; 1 more
- Tle6: (TS22, RNA in situ) PMID:16314515
- Tlr2: (TS23, RNA in situ) PMID:16602821; (TS19, RNA in situ) PMID:16602821
- Tlr5: (TS27, RNA in situ) PMID:16033648; (TS21, RNA in situ) PMID:16033648
- Tlx1: (TS20, RNA in situ); (TS20, RNA in situ) PMID:9819390; 7 more
- Tlx2 (T cell leukemia, homeobox 2): (TS21, RNA in situ) PMID:15618518
- Tlx3: (TS21, RNA in situ) PMID:15618518; (TS19, RNA in situ) PMID:16677628; 7 more
- Tm4sf20: (TS23, RNA in situ) PMID:16602821; (TS19, RNA in situ) PMID:16602821
- Tm7sf2: (TS22, RNA in situ) PMID:14681479
- Tm7sf3 (transmembrane 7 superfamily member 3): (TS22, RNA in situ) PMID:14681479
- Tm9sf4: (TS23, RNA in situ) PMID:16602821; (TS19, RNA in situ) PMID:16602821
- Tmcc1: (TS24, RNA in situ) PMID:15953540; (TS22, RNA in situ) PMID:15953540
- Tmcc3: (TS22, RNA in situ) PMID:27697108; (TS20, RNA in situ) PMID:27697108
- Tmed4: (TS19, RNA in situ) PMID:16602821; (TS23, RNA in situ) PMID:16602821
- Tmeff1 (transmembrane protein with EGF-like and two follistatin-like domains 1): (TS22, RNA in situ) PMID:14681479
- Tmem109: (TS19, RNA in situ) PMID:16602821; (TS23, RNA in situ) PMID:16602821
- Tmem131l: (TS22, RNA in situ) PMID:14681479
- Tmem132a: (TS17, RNA in situ) PMID:35690356
- Tmem176b: (TS22, RNA in situ) PMID:14681479
- Tmem179: (TS23, RNA in situ) PMID:21267068
- Tmem33: (TS19, RNA in situ) PMID:16602821; (TS23, RNA in situ) PMID:16602821
- Tmem35a: (TS23, RNA in situ) PMID:21267068
- Tmem50b: (TS22, RNA in situ) PMID:12466854; (TS22, RNA in situ) PMID:14681479
- Tmem9: (TS19, RNA in situ) PMID:16602821; (TS23, RNA in situ) PMID:16602821
- Tmod3: (TS22, RNA in situ) PMID:14681479
- Tmpo: (TS22, RNA in situ) PMID:14681479
- Tmprss15: (TS22, RNA in situ) PMID:12466854
- Tmprss3: (TS22, RNA in situ) PMID:12466854
- Tmsb4x: (TS20, RNA in situ) PMID:8634336
- Tmx2: (TS23, RNA in situ) PMID:21267068
- Tnc: (TS23, RNA in situ) PMID:16602821
- Tnfsf10: (TS19, RNA in situ) PMID:16602821; (TS23, RNA in situ) PMID:16602821
- Tnk2: (TS19, RNA in situ) PMID:16602821; (TS23, RNA in situ) PMID:16602821; 4 more
- Tnni3: (TS22, RNA in situ) PMID:14681479
- Tnrc6a: (TS22, RNA in situ) PMID:14681479; (TS21, RNA in situ) PMID:16033648; 1 more
- Tnrc6c: (TS27, RNA in situ) PMID:16033648; (TS21, RNA in situ) PMID:16033648
- Tomm6: (TS21, RNA in situ) PMID:15618518
- Tomm70a (translocase of outer mitochondrial membrane 70A): (TS22, RNA in situ) PMID:14681479
- Top2a: (TS22, RNA in situ) PMID:14681479
- Top2b: (TS19, RNA in situ) PMID:16602821; (TS23, RNA in situ) PMID:16602821
- Top3a: (TS21, RNA in situ) PMID:16033648
- Tor1a: (TS26, western) PMID:20015956; (TS25, western) PMID:16458269; 4 more
- Tor1b: (TS26, western) PMID:20015956; (TS28, western) PMID:16458269; 3 more
- Tox: (TS17, RNA in situ) PMID:15618518; (TS21, RNA in situ) PMID:15618518; 2 more
- Tph1: (TS23, RNA in situ) PMID:16602821; (TS19, RNA in situ) PMID:16602821
- Tph2: (TS20, RT-PCR) PMID:18499474; (TS20, RT-PCR) PMID:25642596; 8 more
- Tpi1: (TS22, RNA in situ) PMID:14681479
- Tpp1: (TS19, RNA in situ) PMID:16602821; (TS23, RNA in situ) PMID:16602821
- Tra2a: (TS21, RNA in situ) PMID:16033648
- Tra2b: (TS21, RNA in situ) PMID:16033648; (TS27, RNA in situ) PMID:16033648
- Trabd2b: (TS17, RNA in situ) PMID:25354456
- Traf4: (TS22, RNA in situ) PMID:14681479
- Trank1: (TS23, RNA in situ) PMID:21267068
- Trappc10: (TS22, RNA in situ) PMID:14681479
- Trhr (thyrotropin releasing hormone receptor): (TS22, RNA in situ) PMID:14681479
- Trib1 (tribbles pseudokinase 1): (TS23, RNA in situ) PMID:16602821; (TS19, RNA in situ) PMID:16602821
- Trib2: (TS19, RNA in situ) PMID:16602821; (TS22, RNA in situ) PMID:14681479; 1 more
- Trib3: (TS23, RNA in situ) PMID:16602821; (TS19, RNA in situ) PMID:16602821
- Trim13: (TS27, RNA in situ) PMID:15618518
- Trim2 (tripartite motif-containing 2): (TS27, RNA in situ) PMID:15618518; (TS20, knock-in reporter) PMID:18687884; 3 more
- Trim21: (TS19, RNA in situ) PMID:16602821; (TS23, RNA in situ) PMID:16602821
- Trim25: (TS22, RNA in situ) PMID:14681479
- Trim27: (TS21, RNA in situ) PMID:15618518
- Trim28: (TS19, RNA in situ) PMID:16602821; (TS23, RNA in situ) PMID:16602821; 2 more
- Trim35 (tripartite motif-containing 35): (TS17, RNA in situ) PMID:15618518; (TS21, RNA in situ) PMID:15618518
- Trim44: (TS19, RNA in situ) PMID:16602821; (TS23, RNA in situ) PMID:16602821
- Trim45: (TS21, RNA in situ) PMID:15618518
- Trim5: (TS19, RNA in situ) PMID:16602821; (TS23, RNA in situ) PMID:16602821
- Trim59 (tripartite motif-containing 59): (TS21, RNA in situ) PMID:15618518
- Trim62: (TS21, RNA in situ) PMID:15618518
- Trim9: (TS19, RNA in situ) PMID:16602821; (TS27, RNA in situ) PMID:15618518; 6 more
- Trit1: (TS22, RNA in situ) PMID:14681479
- Trmt112: (TS17, RNA in situ) PMID:22685353; (TS19, RNA in situ) PMID:22685353
- Trmt9b: (TS19, RNA in situ) PMID:16602821; (TS23, RNA in situ) PMID:16602821
- Trnau1ap: (TS27, RNA in situ) PMID:16033648; (TS21, RNA in situ) PMID:16033648
- Trnp1: (TS28, RNA in situ) PMID:15226823
- Trp53 (transformation related protein 53): (TS19, RNA in situ) PMID:16602821; (TS19, RNA in situ) PMID:20059953; 2 more
- Trp53bp2: (TS22, RNA in situ) PMID:14681479
- Trp53inp1: (TS22, RNA in situ) PMID:14681479
- Trp53inp2: (TS22, RNA in situ) PMID:17238154; (TS17, RNA in situ) PMID:17238154; 3 more
- Trpm2: (TS22, RNA in situ) PMID:14681479; (TS22, RNA in situ) PMID:12466854
- Trpv1 (transient receptor potential cation channel, subfamily V, member 1): (TS19, RNA in situ) PMID:16602821; (TS23, RNA in situ) PMID:16602821
- Trpv3: (TS19, RNA in situ) PMID:16602821; (TS23, RNA in situ) PMID:16602821
- Trpv4: (TS23, RNA in situ) PMID:16602821; (TS19, RNA in situ) PMID:16602821
- Trpv5: (TS23, RNA in situ) PMID:16602821
- Trpv6: (TS23, RNA in situ) PMID:16602821; (TS19, RNA in situ) PMID:16602821
- Tsc1: (TS23, RNA in situ) PMID:16602821; (TS19, RNA in situ) PMID:16602821
- Tsc2: (TS19, RNA in situ) PMID:16602821; (TS23, RNA in situ) PMID:16602821
- Tsc22d1: (TS22, RNA in situ) PMID:14681479; (TS19, RNA in situ) PMID:20059953; 1 more
- Tsc22d3: (TS21, RNA in situ) PMID:15618518; (TS27, RNA in situ) PMID:15618518
- Tsc22d4: (TS21, RNA in situ) PMID:15618518; (TS27, RNA in situ) PMID:15618518
- Tshz3: (TS20, RNA in situ) PMID:39420202; (TS26, RNA in situ) PMID:39420202; 2 more
- Tspan14 (tetraspanin 14): (TS23, RNA in situ) PMID:16602821; (TS19, RNA in situ) PMID:16602821
- Tspan17: (TS23, RNA in situ) PMID:21267068
- Tspan7: (TS19, RNA in situ) PMID:16602821; (TS23, RNA in situ) PMID:16602821
- Tspo: (TS19, RNA in situ) PMID:16602821; (TS23, RNA in situ) PMID:16602821
- Tspyl2: (TS19, RNA in situ) PMID:16602821; (TS23, RNA in situ) PMID:16602821
- Tst: (TS22, RNA in situ) PMID:14681479
- Ttc28: (TS19, RNA in situ) PMID:16602821; (TS23, RNA in situ) PMID:16602821
- Ttc3 (tetratricopeptide repeat domain 3): (TS22, RNA in situ) PMID:12466854; (TS22, RNA in situ) PMID:14681479
- Ttl: (TS22, RNA in situ) PMID:14681479
- Ttr: (TS19, RNA in situ) PMID:16602821; (TS22, RNA in situ) PMID:15975937; 3 more
- Ttyh1: (TS22, RNA in situ) PMID:14681479; (TS22, RNA in situ) PMID:17953485
- Tub: (TS28, RNA in situ) PMID:9700199
- Tubb3: (TS26, immunohistochemistry) PMID:22101279; (TS17, immunohistochemistry) PMID:38501709; 12 more
- Tubb4a: (TS22, RNA in situ) PMID:14681479
- Tubb6: (TS23, RNA in situ) PMID:21267068
- Tube1: (TS19, RNA in situ) PMID:16602821; (TS23, RNA in situ) PMID:16602821
- Tusc3: (TS22, RNA in situ) PMID:14681479
- Tut1: (TS21, RNA in situ) PMID:16033648
- Twf1: (TS22, RNA in situ) PMID:14681479
- Twist1: (TS23, RNA in situ) PMID:16602821; (TS21, RNA in situ) PMID:15618518; 1 more
- Txnip: (TS22, RNA in situ) PMID:14681479
- Txnrd1: (TS22, RNA in situ) PMID:14681479
- Tymp: (TS23, RNA in situ) PMID:16602821; (TS19, RNA in situ) PMID:16602821
- Tyms: (TS20, knock-in reporter) PMID:24194600
- Tyr: (TS19, RNA in situ) PMID:16602821; (TS23, RNA in situ) PMID:16602821
- Tyro3: (TS28, RNase protection) PMID:7857657
- U2af1: (TS22, RNA in situ) PMID:12466854; (TS21, RNA in situ) PMID:16033648
- U2af2: (TS27, RNA in situ) PMID:16033648; (TS21, RNA in situ) PMID:16033648
- U2surp (U2 snRNP-associated SURP domain containing): (TS21, RNA in situ) PMID:16033648; (TS27, RNA in situ) PMID:16033648
- Ubash3a: (TS22, RNA in situ) PMID:12466854
- Ube2e1: (TS17, RNA in situ) PMID:22783725
- Ube2g2: (TS22, RNA in situ) PMID:12466854; (TS22, RNA in situ) PMID:14681479
- Ube2k: (TS22, RNA in situ) PMID:14681479
- Ube2ql1 (ubiquitin-conjugating enzyme E2Q family-like 1): (TS23, RNA in situ) PMID:21267068
- Ube3a: (TS23, RNA in situ) PMID:16602821; (TS19, RNA in situ) PMID:16602821
- Ube3b: (TS22, RNA in situ) PMID:14681479
- Ube3c (ubiquitin protein ligase E3C): (TS22, RNA in situ) PMID:14681479
- Ube4b: (TS22, RNA in situ) PMID:14681479
- Ubn2: (TS23, RNA in situ) PMID:16602821; (TS19, RNA in situ) PMID:16602821
- Ubr4: (TS22, RNA in situ) PMID:14681479
- Uchl1: (TS23, RNA in situ) PMID:16602821; (TS19, RNA in situ) PMID:7600671; 4 more
- Uck2: (TS22, RNA in situ) PMID:14681479
- Ugt1a6a (UDP glucuronosyltransferase 1 family, polypeptide A6A): (TS22, RNA in situ) PMID:14681479
- Ugt1a6b: (TS22, RNA in situ) PMID:14681479
- Ugt2b34: (TS22, RNA in situ) PMID:14681479
- Uhmk1: (TS21, RNA in situ) PMID:16033648
- Uhrf1: (TS21, RNA in situ) PMID:15618518; (TS17, RNA in situ) PMID:20059953
- Ulk1: (TS19, RNA in situ) PMID:16602821; (TS23, RNA in situ) PMID:16602821
- Ulk2: (TS22, RNA in situ) PMID:14681479
- Umad1 (UMAP1-MVP12 associated (UMA) domain containing 1): (TS19, RNA in situ) PMID:16602821; (TS23, RNA in situ) PMID:16602821
- Unc13b: (TS23, RNA in situ) PMID:16602821; (TS19, RNA in situ) PMID:16602821
- Unc5c: (TS23, RNA in situ) PMID:16602821; (TS19, RNA in situ) PMID:16602821
- Unc5cl: (TS23, RNA in situ) PMID:16602821; (TS19, RNA in situ) PMID:16602821
- Uncx (UNC homeobox): (TS17, RNA in situ) PMID:9286595; (TS19, RNA in situ) PMID:16602821; 2 more
- Unk: (TS23, immunohistochemistry) PMID:25737280
- Uqcrc1: (TS22, RNA in situ) PMID:14681479
- Uqcrh (ubiquinol-cytochrome c reductase hinge protein): (TS22, RNA in situ) PMID:14681479
- Urb1 (URB1 ribosome biogenesis 1 homolog (S. cerevisiae)): (TS22, RNA in situ) PMID:12466854
- Urod: (TS22, RNA in situ) PMID:14681479
- Uros (uroporphyrinogen III synthase): (TS22, RNA in situ) PMID:14681479
- Usf1: (TS21, RNA in situ) PMID:15618518; (TS27, RNA in situ) PMID:15618518; 1 more
- Usf2: (TS21, RNA in situ) PMID:15618518
- Uso1: (TS23, RNA in situ) PMID:16602821; (TS19, RNA in situ) PMID:16602821
- Usp14: (TS19, RNA in situ) PMID:16602821; (TS23, RNA in situ) PMID:16602821
- Usp16: (TS22, RNA in situ) PMID:14681479
- Usp22: (TS17, RNA in situ) PMID:16378762; (TS20, RNA in situ) PMID:16378762
- Usp27x: (TS23, RNA in situ) PMID:16602821; (TS19, RNA in situ) PMID:16602821
- Usp29: (TS17, RNA in situ) PMID:10958632
- Usp8: (TS20, immunohistochemistry) PMID:20633544; (TS17, immunohistochemistry) PMID:20633544; 1 more
- Utngn1: (TS21, RT-PCR) PMID:23027973
- Vamp2: (TS23, RNA in situ) PMID:16602821; (TS22, RNA in situ) PMID:14681479; 1 more
- Vangl2: (TS17, immunohistochemistry) PMID:37589075
- Vat1l: (TS19, RNA in situ) PMID:16602821; (TS23, RNA in situ) PMID:16602821
- Vcam1: (TS23, RNA in situ) PMID:16602821; (TS19, RNA in situ) PMID:16602821
- Vcan: (TS19, RNA in situ) PMID:16602821; (TS23, RNA in situ) PMID:16602821
- Vdac1: (TS19, RNA in situ) PMID:16602821; (TS23, RNA in situ) PMID:16602821
- Vdac2: (TS22, RNA in situ) PMID:14681479
- Vdr: (TS22, RNA in situ) PMID:14681479
- Vegfa: (TS20, RT-PCR) PMID:26646502; (TS24, RT-PCR) PMID:26646502; 2 more
- Vegfb: (TS23, RNA in situ) PMID:16602821; (TS19, RNA in situ) PMID:16602821
- Vgll3: (TS20, RNA in situ) PMID:19118645; (TS21, RNA in situ) PMID:19118645
- Vhl: (TS24, RNA in situ) PMID:8521303
- Vim: (TS22, RNA in situ) PMID:14681479; (TS21, immunohistochemistry) PMID:11807023
- Vip (vasoactive intestinal polypeptide): (TS22, RNA in situ) PMID:14681479; (TS21, RNA in situ) PMID:8627335; 1 more
- Vldlr: (TS22, RNA in situ) PMID:14681479
- Vma22 (vacuolar ATPase assembly factor VMA22): (TS24, RT-PCR) PMID:16378758
- Vmn1r26: (TS21, RNA in situ) PMID:16033648
- Vps13a (vacuolar protein sorting 13A): (TS19, RNA in situ) PMID:16602821; (TS23, RNA in situ) PMID:16602821
- Vps26b: (TS21, RNA in situ) PMID:15618518; (TS27, RNA in situ) PMID:15618518
- Vps26c: (TS22, RNA in situ) PMID:12466854; (TS22, RNA in situ) PMID:14681479
- Vps39: (TS20, knock-in reporter) PMID:24194600
- Vps72: (TS19, RNA in situ) PMID:16602821; (TS23, RNA in situ) PMID:16602821; 2 more
- Vsnl1: (TS23, RNA in situ) PMID:16602821; (TS17, immunohistochemistry) PMID:22138150
- Vsx2: (TS20, immunohistochemistry) PMID:16326147; (TS20, immunohistochemistry) PMID:18586225; 8 more
- Wapl: (TS22, RNA in situ) PMID:14681479
- Wars1 (tryptophanyl-tRNA synthetase1): (TS19, RNA in situ) PMID:16602821; (TS23, RNA in situ) PMID:16602821
- Wars2: (TS22, RNA in situ) PMID:14681479
- Wasf3: (TS23, RNA in situ) PMID:21267068
- Washc3: (TS19, RNA in situ) PMID:16602821; (TS23, RNA in situ) PMID:16602821
- Wdr12: (TS19, RNA in situ) PMID:16602821; (TS23, RNA in situ) PMID:16602821
- Wdr13: (TS19, RNA in situ) PMID:16602821; (TS23, RNA in situ) PMID:16602821
- Wdr4 (WD repeat domain 4): (TS22, RNA in situ) PMID:12466854
- Wdr46: (TS19, RNA in situ) PMID:16602821; (TS23, RNA in situ) PMID:16602821
- Wfdc2: (TS23, RNA in situ) PMID:16602821; (TS19, RNA in situ) PMID:16602821
- Wif1: (TS22, RNA in situ) PMID:14681479
- Wiz (widely-interspaced zinc finger motifs): (TS19, RNA in situ) PMID:16602821; (TS23, RNA in situ) PMID:16602821
- Wls: (TS22, RNA in situ) PMID:20549736; (TS17, knock-in reporter) PMID:25209290; 1 more
- Wnk1: (TS19, RNA in situ) PMID:16602821; (TS23, RNA in situ) PMID:16602821; 1 more
- Wnk2: (TS22, RNA in situ) PMID:21733846; (TS23, RNA in situ) PMID:21733846
- Wnt1: (TS22, RNA in situ) PMID:1360404; (TS22, RNA in situ) PMID:3594565; 22 more
- Wnt10a: (TS23, northern) PMID:8875992
- Wnt10b (WNT family member 10B): (TS22, RNA in situ) PMID:14681479
- Wnt11: (TS19, RNA in situ) PMID:18364260; (TS22, RNA in situ) PMID:14681479
- Wnt2b: (TS23, RNA in situ) PMID:11507767; (TS19, RNA in situ) PMID:18364260; 2 more
- Wnt3: (TS22, RNA in situ) PMID:14681479; (TS17, RNA in situ) PMID:2001840; 1 more
- Wnt3a: (TS17, RNA in situ) PMID:9584130; (TS17, RNA in situ) PMID:2001840; 4 more
- Wnt4: (TS22, RNA in situ) PMID:14681479; (TS17, RNA in situ) PMID:35831952; 1 more
- Wnt5a (WNT family member 5A): (TS19, RNA in situ) PMID:19210786; (TS19, RNA in situ) PMID:18364260; 2 more
- Wnt5b: (TS19, RNA in situ) PMID:16602821; (TS19, RNA in situ) PMID:18364260; 2 more
- Wnt6: (TS22, RNA in situ) PMID:14681479
- Wnt7a: (TS23, RNA in situ) PMID:16602821; (TS19, RNA in situ) PMID:19210786; 3 more
- Wnt7b: (TS22, RNA in situ) PMID:14681479; (TS19, RNA in situ) PMID:18364260
- Wnt8a: (TS22, RNA in situ) PMID:14681479
- Wnt9a: (TS19, RNA in situ) PMID:18364260; (TS17, RNA in situ) PMID:26755703; 1 more
- Wnt9b: (TS22, RNA in situ) PMID:14681479
- Wt1: (TS22, RNA in situ) PMID:14681479
- Wwox: (TS25, immunohistochemistry) PMID:15026124; (TS20, immunohistochemistry) PMID:15026124
- Xbp1: (TS21, RNA in situ) PMID:15618518
- Xcr1: (TS19, RNA in situ) PMID:16602821; (TS23, RNA in situ) PMID:16602821
- Xkr6: (TS23, RNA in situ) PMID:21267068
- Xlr3a: (TS28, RT-PCR) PMID:15908953; (TS23, RNA in situ) PMID:21267068; 2 more
- Xlr3b (X-linked lymphocyte-regulated 3B): (TS27, RT-PCR) PMID:15908953; (TS28, RT-PCR) PMID:15908953; 1 more
- Xlr4b: (TS22, RT-PCR) PMID:15908953; (TS28, RT-PCR) PMID:15908953; 1 more
- Xlr4c: (TS27, RT-PCR) PMID:15908953; (TS22, RT-PCR) PMID:15908953; 1 more
- Xpo1: (TS22, RNA in situ) PMID:14681479
- Xpo4 (exportin 4): (TS23, RNA in situ) PMID:16602821; (TS19, RNA in situ) PMID:16602821
- Xpr1 (xenotropic and polytropic retrovirus receptor 1): (TS23, RNA in situ) PMID:21267068
- Yars1: (TS22, RNA in situ) PMID:14681479
- Ybx1: (TS19, RNA in situ) PMID:20059953; (TS21, immunohistochemistry) PMID:17082189
- Ybx3 (Y box protein 3): (TS17, RNA in situ) PMID:20059953
- Ywhae: (TS22, RNA in situ) PMID:14681479
- Ywhag: (TS23, RNA in situ) PMID:16602821; (TS19, RNA in situ) PMID:16602821; 1 more
- Ywhah: (TS22, RNA in situ) PMID:14681479; (TS23, RNA in situ) PMID:16602821; 1 more
- Ywhaz: (TS19, RNA in situ) PMID:16602821; (TS23, RNA in situ) PMID:16602821
- Yy2 (Yy2 transcription factor): (TS28, RT-PCR) PMID:27791185
- Zbtb16: (TS22, RNA in situ) PMID:14681479; (TS20, RNA in situ) PMID:7623123; 4 more
- Zbtb18: (TS19, RNA in situ) PMID:16602821; (TS19, RNA in situ) PMID:20059953; 6 more
- Zbtb20: (TS23, RNA in situ) PMID:16602821; (TS22, RNA in situ) PMID:14681479; 3 more
- Zbtb35: (TS17, RNA in situ) PMID:12163020
- Zbtb7a: (TS21, RNA in situ) PMID:15618518; (TS27, RNA in situ) PMID:15618518
- Zc2hc1a: (TS23, RNA in situ) PMID:21267068
- Zcchc10: (TS27, RNA in situ) PMID:16033648; (TS21, RNA in situ) PMID:16033648
- Zcchc12 (zinc finger, CCHC domain containing 12): (TS21, RNA in situ) PMID:16033648; (TS27, RNA in situ) PMID:16033648
- Zcchc13 (zinc finger, CCHC domain containing 13): (TS21, RNA in situ) PMID:16033648; (TS27, RNA in situ) PMID:16033648
- Zcchc14: (TS21, RNA in situ) PMID:15618518
- Zcchc17: (TS27, RNA in situ) PMID:16033648; (TS21, RNA in situ) PMID:16033648
- Zcchc18: (TS27, RNA in situ) PMID:16033648; (TS21, RNA in situ) PMID:16033648; 1 more
- Zcchc4: (TS27, RNA in situ) PMID:16033648; (TS21, RNA in situ) PMID:16033648
- Zcchc7: (TS27, RNA in situ) PMID:16033648; (TS21, RNA in situ) PMID:16033648
- Zcrb1: (TS21, RNA in situ) PMID:16033648; (TS27, RNA in situ) PMID:16033648
- Zdhhc2: (TS21, RNA in situ) PMID:15618518
- Zeb1: (TS17, knock-in reporter) PMID:16598713; (TS19, RNA in situ) PMID:16602821; 4 more
- Zeb2: (TS28, RT-PCR) PMID:11448942; (TS19, RNA in situ) PMID:16957952; 4 more
- Zer1: (TS19, RNA in situ) PMID:16602821; (TS23, RNA in situ) PMID:16602821
- Zfand5: (TS22, RNA in situ) PMID:14681479
- Zfand6: (TS21, RNA in situ) PMID:15618518
- Zfhx2: (TS17, RNA in situ) PMID:15618518; (TS18, RNA in situ) PMID:15618518
- Zfhx3: (TS19, RNA in situ) PMID:16602821; (TS27, RNA in situ) PMID:15618518; 2 more
- Zfhx4: (TS21, RNA in situ) PMID:15618518
- Zfp157: (TS20, knock-in reporter) PMID:23315963; (TS19, knock-in reporter) PMID:23315963
- Zfp180: (TS19, RNA in situ) PMID:20059953
- Zfp2: (TS23, RNA in situ) PMID:21267068
- Zfp207: (TS19, RNA in situ) PMID:16602821; (TS23, RNA in situ) PMID:16602821; 1 more
- Zfp219: (TS19, RNA in situ) PMID:20059953; (TS17, RNA in situ) PMID:20059953; 1 more
- Zfp24: (TS19, RNA in situ) PMID:18096443; (TS17, RNA in situ) PMID:18096443; 5 more
- Zfp260 (zinc finger protein 260): (TS21, RNA in situ) PMID:15618518
- Zfp276 (zinc finger protein (C2H2 type) 276): (TS21, RNA in situ) PMID:15618518
- Zfp319 (zinc finger protein 319): (TS21, RNA in situ) PMID:15618518
- Zfp322a: (TS19, RNA in situ) PMID:16602821; (TS23, RNA in situ) PMID:16602821
- Zfp326: (TS21, RNA in situ) PMID:15618518
- Zfp358: (TS21, RNA in situ) PMID:15618518; (TS22, RNA in situ) PMID:14681479
- Zfp36l1: (TS19, RNA in situ) PMID:20059953; (TS17, RNA in situ) PMID:20059953
- Zfp385a: (TS23, RNA in situ) PMID:16602821; (TS17, RNA in situ) PMID:20059953; 2 more
- Zfp386: (TS17, RNA in situ) PMID:15618518
- Zfp39: (TS21, RNA in situ) PMID:15618518
- Zfp398: (TS17, RNA in situ) PMID:20059953; (TS19, RNA in situ) PMID:20059953
- Zfp40 (zinc finger protein 40): (TS17, RNA in situ) PMID:8432396
- Zfp41 (zinc finger protein 41): (TS18, RNA in situ) PMID:15618518; (TS17, RNA in situ) PMID:15618518
- Zfp422: (TS19, RNA in situ) PMID:20059953
- Zfp423: (TS18, knock-in reporter) PMID:20547764; (TS22, RNA in situ) PMID:14681479; 1 more
- Zfp462: (TS19, RNA in situ) PMID:17207666; (TS19, RNA in situ) PMID:20059953; 1 more
- Zfp503: (TS17, RNA in situ) PMID:21945624; (TS17, RNA in situ) PMID:18351672; 5 more
- Zfp516: (TS22, RNA in situ) PMID:14681479
- Zfp52: (TS23, RNA in situ) PMID:21267068
- Zfp521: (TS19, RNA in situ) PMID:16602821; (TS27, RNA in situ) PMID:15618518; 2 more
- Zfp524: (TS21, RNA in situ) PMID:15618518
- Zfp536: (TS21, RNA in situ) PMID:15618518; (TS17, RNA in situ) PMID:19398580; 3 more
- Zfp553: (TS21, RNA in situ) PMID:15618518
- Zfp566: (TS27, RNA in situ) PMID:15618518
- Zfp568: (TS19, RNA in situ) PMID:16602821; (TS23, RNA in situ) PMID:16602821
- Zfp57: (TS21, RNA in situ) PMID:15618518; (TS27, RNA in situ) PMID:15618518
- Zfp60: (TS21, RNA in situ) PMID:15618518
- Zfp62: (TS21, RNA in situ) PMID:15618518
- Zfp638: (TS21, RNA in situ) PMID:16033648; (TS21, RNA in situ) PMID:15618518; 1 more
- Zfp655: (TS22, RNA in situ) PMID:14681479
- Zfp704: (TS19, RNA in situ) PMID:16602821; (TS23, RNA in situ) PMID:16602821
- Zfp758: (TS19, RNA in situ) PMID:16602821; (TS23, RNA in situ) PMID:16602821
- Zfp773: (TS21, RNA in situ) PMID:15618518
- Zfp788: (TS22, RNA in situ) PMID:14681479
- Zfp821: (TS21, RNA in situ) PMID:15618518
- Zfp862-ps: (TS27, RNA in situ) PMID:15618518
- Zfp870 (zinc finger protein 870): (TS23, RNA in situ) PMID:21267068
- Zfp945: (TS23, RNA in situ) PMID:16602821; (TS19, RNA in situ) PMID:16602821
- Zfp961: (TS23, RNA in situ) PMID:16602821
- Zfpm2: (TS24, RNA in situ) PMID:9927675; (TS19, RNA in situ) PMID:9927675; 1 more
- Zfyve19: (TS19, RNA in situ) PMID:16602821; (TS23, RNA in situ) PMID:16602821
- Zhx3: (TS22, RNA in situ) PMID:14681479
- Zic1: (TS19, RNA in situ) PMID:23606270; (TS19, RNA in situ) PMID:20059953; 6 more
- Zic2: (TS20, RNA in situ) PMID:23606270; (TS19, RNA in situ) PMID:23606270; 5 more
- Zic3: (TS21, RNA in situ) PMID:15618518; (TS21, RNA in situ) PMID:23606270; 8 more
- Zic4: (TS23, RNA in situ) PMID:16602821; (TS19, RNA in situ) PMID:23606270; 6 more
- Zic5: (TS19, RNA in situ) PMID:23606270; (TS21, RNA in situ) PMID:23606270; 6 more
- Zik1: (TS21, RNA in situ) PMID:15618518
- Zkscan5: (TS21, RNA in situ) PMID:15618518
- Zmat2: (TS21, RNA in situ) PMID:15618518
- Zmiz2: (TS23, RNA in situ) PMID:21267068; (TS21, RNA in situ) PMID:15618518
- Zmynd15: (TS19, RNA in situ) PMID:16602821; (TS23, RNA in situ) PMID:16602821
- Zrsr2: (TS21, RNA in situ) PMID:16033648
- Zrsr2-ps1: (TS21, RNA in situ) PMID:16033648; (TS27, RNA in situ) PMID:16033648
- Zscan21: (TS21, RNA in situ) PMID:15618518
- Zscan22: (TS23, RNA in situ) PMID:16602821; (TS19, RNA in situ) PMID:16602821
- Zwint: (TS19, RNA in situ) PMID:16602821; (TS23, RNA in situ) PMID:16602821
- Zyx: (TS27, RNA in situ) PMID:15618518; (TS21, RNA in situ) PMID:15618518

Structure: hindbrain
Identifier: EMAPA:16916
Parent terms: part of brain
Child terms with annotated genes: 4th ventricle (222); metencephalon (6136); myelencephalon (225); medulla oblongata (2893); hindbrain meninges (158); 4th ventricle choroid plexus (333); rhombomere (214); hindbrain roof plate (37); hindbrain roof (21); hindbrain lateral wall (6097); hindbrain floor plate (59); hindbrain vascular element (4); pontomedullary hindbrain (1)
